alpha-1A adrenergic receptor binding
Rattus norvegicus, Gene Ontology annotations

Binding to an alpha-1A adrenergic receptor.

Identifier: GO:0031691
Parent terms: is a adrenergic receptor binding
Aspect: molecular function
Evidence codes: IEA electronic annotation; IPI physical interaction

Genes annotated directly (2):
- Arrb2 (arrestin, beta 2): enables, IPI with RGD:736081 PMID:18523139; IEA
- Arrb1 (arrestin, beta 1): enables, IPI with RGD:736081 PMID:18523139; IEA
